Organism: Mus musculus
Source: Gene Ontology annotations
Aspect: biological process
Evidence codes: ISO sequence orthology

Genes annotated directly (1):
- Tent2 (terminal nucleotidyltransferase 2): involved in, ISO

GO term: RNA polyadenylation at postsynapse
A polyadenylation event (the enzymatic addition of a sequence of adenylyl residues at the 3' end of an RNA molecule) that takes place at a postsynapse.
Identifier: GO:0140235
Parent terms: is a RNA processing
